microRNA set: ELP2
Species: Homo sapiens
Database: miEAA, miRTarBase mature

microRNAs (78):
- hsa-miR-1224-5p
- hsa-miR-1238-3p
- hsa-miR-124-3p
- hsa-miR-1257
- hsa-miR-1267
- hsa-miR-1289
- hsa-miR-129-5p
- hsa-miR-1304-3p
- hsa-miR-143-3p
- hsa-miR-146a-5p
- hsa-miR-146b-5p
- hsa-miR-17-5p
- hsa-miR-204-5p
- hsa-miR-211-5p
- hsa-miR-24-3p
- hsa-miR-302a-5p
- hsa-miR-3125
- hsa-miR-3155a
- hsa-miR-3155b
- hsa-miR-3178
- hsa-miR-3180-5p
- hsa-miR-3198
- hsa-miR-335-5p
- hsa-miR-3664-5p
- hsa-miR-367-5p
- hsa-miR-383-3p
- hsa-miR-3915
- hsa-miR-3916
- hsa-miR-3925-3p
- hsa-miR-3925-5p
- hsa-miR-4284
- hsa-miR-4294
- hsa-miR-4309
- hsa-miR-4318
- hsa-miR-4423-5p
- hsa-miR-4486
- hsa-miR-4505
- hsa-miR-4534
- hsa-miR-4639-3p
- hsa-miR-4645-5p
- hsa-miR-4673
- hsa-miR-4689
- hsa-miR-4693-5p
- hsa-miR-4708-5p
- hsa-miR-4751
- hsa-miR-4755-5p
- hsa-miR-4770
- hsa-miR-484
- hsa-miR-497-3p
- hsa-miR-5004-5p
- hsa-miR-5006-3p
- hsa-miR-5088-3p
- hsa-miR-510-5p
- hsa-miR-520a-5p
- hsa-miR-525-5p
- hsa-miR-5693
- hsa-miR-5787
- hsa-miR-6088
- hsa-miR-623
- hsa-miR-6501-5p
- hsa-miR-6514-5p
- hsa-miR-670-3p
- hsa-miR-6734-3p
- hsa-miR-6780a-3p
- hsa-miR-6794-3p
- hsa-miR-6832-3p
- hsa-miR-6847-5p
- hsa-miR-6858-5p
- hsa-miR-6859-5p
- hsa-miR-6881-3p
- hsa-miR-7111-3p
- hsa-miR-7153-5p
- hsa-miR-744-3p
- hsa-miR-766-3p
- hsa-miR-7977
- hsa-miR-8055
- hsa-miR-8082
- hsa-miR-892a
